# SAR1A

Organism: Homo sapiens
Source: miEAA, NPInter mature

microRNAs (45):
- hsa-miR-18a-3p
- hsa-miR-155-3p
- hsa-miR-181a-2-3p
- hsa-miR-15b-3p
- hsa-miR-182-3p
- hsa-miR-2117
- hsa-miR-22-3p
- hsa-miR-544a
- hsa-miR-30e-3p
- hsa-miR-558
- hsa-miR-578
- hsa-miR-199a-3p
- hsa-miR-199b-3p
- hsa-miR-659-3p
- hsa-miR-150-3p
- hsa-miR-299-3p
- hsa-miR-21-3p
- hsa-miR-924
- hsa-miR-29a-3p
- hsa-miR-3163
- hsa-miR-624-3p
- hsa-miR-615-3p
- hsa-miR-4293
- hsa-miR-1250-5p
- hsa-miR-324-3p
- hsa-miR-936
- hsa-miR-4324
- hsa-miR-627-5p
- hsa-miR-192-3p
- hsa-miR-590-3p
- hsa-miR-589-3p
- hsa-miR-149-3p
- hsa-miR-4323
- hsa-miR-488-3p
- hsa-miR-922
- hsa-miR-4301
- hsa-miR-3151-5p
- hsa-miR-1276
- hsa-miR-497-3p
- hsa-miR-1913
- hsa-miR-939-5p
- hsa-miR-519d-3p
- hsa-miR-128-3p
- hsa-miR-31-3p
- hsa-miR-490-3p
